P5.pa(WBbt:0007252)
Caenorhabditis elegans, WormEnrichr library Anatomic Associations WormBase 2018

Set type: genes associated with an anatomical structure

Genes (30):
- alx-1 (Apoptosis-linked gene 2-interacting protein X 1)
- cdf-1 (Cation diffusion facilitator family protein 1;Zinc transporter 1)
- ceh-20 (Homeobox protein ceh-20)
- cki-2 (Cyclin-dependent kinase inhibitor domain-containing protein)
- cwn-2 (Protein Wnt-2)
- dab-1 (PID domain-containing protein)
- daf-12 (Nuclear hormone receptor HR3;Nuclear hormone receptor family member daf-12)
- ddb-1 (DNA damage-binding protein 1)
- dep-1 (Receptor-type tyrosine-protein phosphatase dep-1)
- dre-1 (F-box domain-containing protein;F-box protein dre-1)
- ect-2 (Protein ECT2)
- egl-17 (uncharacterized protein)
- egl-18 (Putative transcription factor egl-18)
- eor-1 (C2H2-type domain-containing protein;Zinc finger protein)
- eor-2 (EOR-2)
- eps-8 (SAM domain-containing protein;SH3 domain-containing protein)
- let-765 (Protein strawberry notch homolog)
- lin-12 (lin-12/Notch intracellular domain)
- lin-25 (Protein lin-25)
- lin-36 (Protein lin-36)
- lst-5 (C2H2-type domain-containing protein)
- mir-61 (ncRNA)
- mir-84 (ncRNA)
- mom-2 (Protein mom-2)
- plx-1 (Sema domain-containing protein)
- sel-2 (Putative neurobeachin homolog)
- smp-1 (Sema domain-containing protein;Semaphorin-1A)
- sur-2 (Mediator of RNA polymerase II transcription subunit 23)
- vang-1 (Vang-like protein)
- vav-1 (Protein vav;Protein vav-1)
